# neurodevelopmental disorder with movement abnormalities, abnormal gait, and autistic features

Organism: Homo sapiens
Source: GenCC gene-disease validity submissions

Genes (1):
- ZSWIM6 (zinc finger SWIM-type containing 6): strong (autosomal dominant, Labcorp Genetics (formerly Invitae)) PMID:28433741 PMID:29198722; strong (autosomal dominant, PanelApp Australia) PMID:25105228 PMID:26706854

Identifier: MONDO:0060642
